# MAZ (MYC associated zinc finger protein)

Organism: Homo sapiens
Source: ChEA3 tissue library, brain
Content: genes co-expressed with the factor in samples of this tissue

Co-expressed genes (300):
PRRC2A, TRIM28, PRKCSH, EEF2, TTYH3, BAG6, TMEM132A, LLGL1, HNRNPL, STRN4, FSCN1, SREBF2, TSSK5P, SCAF1, AGRN, UBA1, U2AF2, FADS2, AKT1, GNB1, FASN, INTS1, ARHGAP33, NLGN2, RAI1,
ATN1, ARHGDIA, RUSF1, SBF1, NEURL4, CIC, BTBD2, PTPRS, TMEM259, FBXL19, IGLON5, TESK1, PRR12, GPSM1, PLXNB2, APC2, GANAB, CELF3, CNTFR, GNAS, PKN1, IRF2BP1, MEGF8, BSG, SELENON,
SF3A2, B4GALNT4, CACNG7, LRRC4B, ZC3H7B, EFNA2, ATXN2L, TAOK2, ANAPC2, SEPTIN9, CLIP2, CELSR3, CAMSAP3, NUMA1, PITPNM1, USP5, PLD3, RAVER1, GDI1, AP2B1, CADM4, SLC9A3, PPP1R9B, POLR2A, NDST1,
CAPN1, CARM1, ZNF865, NACC1, CCAR2, ARFGAP1, LASP1, SGSM2, CDH24, CNOT12, TNPO2, PRR36, PLXNA1, TNRC18, RAB1B, GPC1, ZMIZ2, PACS1, NUCB1, DMPK, ISY1-RAB43, DCHS1, NYAP1, GRIK5, GRK2,
PLPPR3, MAST2, H1-0, FBRS, RAB5C, NFE2L1, DBN1, LDB1, ADGRL1, CACNA1H, PALM, CELSR2, CALR, ZNF358, MGRN1, SCRIB, AP2A1, SDC3, DDR1, PLCG1, CNIH2, PLPPR2, PPP6R1, PODXL2, PPAN-P2RY11,
GSK3A, SEC61A1, PRRC2B, FKBP8, WDR6, FZR1, NDOR1, SMG5, PLXNB1, CPSF1, FURIN, CHERP, EVI5L, OBSL1, GRINA, GPRIN1, HDAC10, GRAMD1A, DPYSL3, SEMA6C, MTSS2, SENP3, ACAP3, USF2, ATXN7L3,
CACNG4, ADGRB2, ANKRD52, CLPTM1, PSAP, SNRNP70, ARHGEF2, TUBB3, ERF, LENG8, HDAC5, SYMPK, MTCL2, KDM5C, GRIN2D, DVL1, CIZ1, EIF4G1, TIMP2, PLEC, PDZD4, PTPA, DGCR2, SYNGAP1, TEKTIP1,
L1CAM, PNPLA6, P4HB, CHPF, BCL9L, NRXN2, PTOV1, MMP15, GIT1, DAB2IP, GNB2, CDC42BPB, LMTK3, MLF2, ACTN4, LAMA5, NCOR2, SEPTIN3, USP20, CTIF, SPEG, XAB2, OGFR, ZSWIM8, SAMD14,
SLC7A5, SF1, UPF1, LRP1, PIK3R2, PTPRF, GGT7, SGTA, PBX2, ACADVL, YWHAQ, EXOC7, RAPGEF1, ABCA3, PSMD3, CENPB, TFE3, DCAF15, ZMIZ1, TMEM63B, SLC4A2, PEA15, TMEM94, ADD1, MAPK8IP1,
ZNF512B, LIMK1, KHSRP, AL034550.1, TRAF7, SEC16A, RAB11B, LRFN4, FLNA, GBF1, MIB2, CAPNS1, TBKBP1, MAP2K2, GALNT2, ZYX, PIP4K2B, GPR45, PKD1P1, DAG1, BRSK1, AKAP8L, NOMO1, ARF5, PRKACA,
LSM14B, CHD3, GNAI2, INPPL1, LMF2, KLC2, OLFM2, TMEM240, WDR82, DUSP8, ZNF316, RUSC2, ADAMTS10, TLE5, SLC34A3, PPP1R12C, CDK16, KIF21B, AP2M1, WDTC1, MAN1B1, CEP170B, EIF4G2, ATP13A2, PCBP4,
ATP6AP1, TUBB2A, SCARF2, ZNF664, LMNB2, MATCAP1, FAM171A2, PTPN23, HDGF, BLTP2, GIGYF1, PHF1, DTX3, PIP5K1C, RAC3, H1-10, FBXW5, RIMS4, SLC39A7, MCL1, C15orf62, BCR, PYGB, SIN3B, HNRNPUL1
